Organism: Homo sapiens
Source: Probes & Drugs

Targets (4):
- CYP17A1 (cytochrome P450 family 17 subfamily A member 1): biochemical pActivity 6.18
- CYP11B1 (cytochrome P450 family 11 subfamily B member 1): biochemical pActivity 5.66; cellular pActivity 6.02
- CYP11B2 (cytochrome P450 family 11 subfamily B member 2): biochemical pActivity 8.21; cellular pActivity 8.22
- CYP19A1 (cytochrome P450 family 19 subfamily A member 1): biochemical pActivity 6.23

Compound: PD180995
